Gene list: wdr12
Organism: Homo sapiens
Source: Harmonizome dataset GeneRIF Biological Term Annotations
Set type: biological term
Association: gene-biological term associations from literature-supported statements describing functions of genes
Measurement: association by literature curation
WD repeat domain 12. This gene encodes a member of the WD repeat protein family. WD repeats are minimally conserved regions of approximately 40 amino acids typically bracketed by gly-his and trp-asp (GH-WD), which may facilitate formation of heterotrimeric or multiprotein complexes. Members of this family are involved in a variety of cellular processes, including cell cycle progression, signal transduction, apoptosis, and gene regulation. This protein is highly similar to the mouse WD repeat domain 12 protein at the amino acid level. The protein encoded by this gene is a component of a nucleolar protein complex that affects maturation of the large ribosomal subunit.[provided by RefSeq, Dec 2008] (NCBI Entrez Gene Database, 55759)

Genes (2):
PES1 WDR12
